Organism: Homo sapiens
Source: miEAA, GO Annotations indirect mature

microRNAs (8):
- hsa-miR-1271-5p
- hsa-miR-16-5p
- hsa-miR-193b-3p
- hsa-miR-219a-5p
- hsa-miR-26b-5p
- hsa-miR-484
- hsa-miR-520c-3p
- hsa-miR-615-3p

microRNA set: cell migration involved in gastrulation (GO:0042074)
